Gene set: stage, prostate cancer
Species: Homo sapiens
Database: Enrichr library DisGeNET
Set type: genes associated with a disease
Resource: https://www.disgenet.org

Genes (49):
ALDH1A1 APOD AR ARAP2 ATM CAMP CD82 CYP17A1 CYP3A5 DCXR EGF EGR1 EIF3H EPCAM ERG EZH2 F3 FLT4 GABPA GPER1 GSTP1 HPCX IGF1 IL15 IL6
IL7 KLK3 KLK4 MET MMP7 MSR1 MYC NFE2L2 NPEPPS NRG4 NUSAP1 PAK1 PLAG1 PROS1 PSAT1 PTGS2 SELENOK SSTR5 TGFB1 TLR3 TP53 TRPS1 VEGFA VIP
